GO term: regulation of NAD metabolic process
Species: Mus musculus
Database: Gene Ontology annotations
Description: Any process that modulates the frequency, rate or extent of NAD metabolic process.
Identifier: GO:1902688
Synonyms: regulation of NAD (oxidized) metabolic process; regulation of NAD (oxidized) metabolism; regulation of NAD metabolism; regulation of nicotinamide adenine dinucleotide metabolic process; regulation of nicotinamide adenine dinucleotide metabolism; regulation of oxidized NAD metabolic process
Parent terms: is a regulation of purine nucleotide metabolic process
Regulates: regulates NAD+ metabolic process
Child terms with annotated genes: positive regulation of NAD metabolic process (1)
Aspect: biological process
Evidence codes: IDA direct assay

Genes annotated directly (1):
- Macroh2a1 (macroH2A.1 histone): involved in, IDA (part of regulation of oxidative phosphorylation) PMID:28991266; IDA PMID:28991266

Further genes annotated to more specific terms (1):
Nqo1
